Organism: Homo sapiens
Source: Harmonizome dataset DisGeNET Gene-Disease Associations (part 1 of 2)
Set type: disease
Association: gene-disease associations curated from genetic association studies
Measurement: genetic association by data aggregation from genome-wide association and other genetic association studies

Genes (3585):
A1CF, A2ML1, A4GALT, AAAS, AACS, AADAC, ABCA3, ABCB1, ABCB4, ABCB5, ABCB6, ABCC1, ABCC11, ABCC2, ABCC3, ABCC4, ABCC5, ABCC6, ABCC8, ABCG2, ABHD2, ABI1, ABI3BP, ABL1, ABL2,
ABO, ABR, ABTB2, ACACA, ACD, ACE, ACE2, ACER3, ACHE, ACKR3, ACLY, ACOT7, ACOXL, ACP1, ACP3, ACSL5, ACSL6, ACTB, ACTG1, ACVRL1, ADA, ADA2, ADAM10, ADAM11, ADAM17,
ADAM21, ADAM23, ADAM28, ADAMTS1, ADAMTS13, ADAMTS9, ADAR, ADARB2, ADCY7, ADCYAP1, ADCYAP1R1, ADD1, ADD2, ADGRB3, ADGRE2, ADGRE5, ADGRG1, ADGRL1, ADGRL3, ADH4, ADIPOQ, ADIPOR1, ADM, ADRA1A, ADRA2B,
ADRM1, AEBP2, AFDN, AFF1, AFF3, AFF4, AGER, AGFG2, AGO2, AGR2, AGRN, AGRP, AGTR1, AHCY, AHCYL2, AHI1, AHR, AHRR, AHSA1, AICDA, AIFM1, AIMP2, AIRIM, AK6, AK9,
AKAP12, AKAP13, AKIP1, AKR1B1, AKR1C3, AKR1C4, AKT1, AKT2, ALB, ALDH1A1, ALG3, ALK, ALKBH1, ALOX12, ALOX15, ALOX5, ALPI, ALPP, ALX4, AMELX, AMER1, AMFR, AMH, AMN, ANAPC7,
ANG, ANGPT1, ANGPT2, ANK1, ANK2, ANK3, ANKHD1, ANKRD16, ANKRD26, ANKRD28, ANKRD55, ANKS1B, ANP32A, ANP32B, ANPEP, ANXA2, ANXA3, ANXA4, ANXA5, ANXA6, ANXA7, ANXA8, ANXA8L1, AOX1, AP2A1,
AP3B1, AP5M1, APAF1, APC, APCDD1, APCS, APEX1, APLF, APOA1, APOA4, APOBEC1, APOBEC2, APOBEC3A, APOBEC3A_B, APOBEC3B, APOBEC3C, APOBEC3G, APOE, APP, APRT, APTX, AQP1, AQP8, AQP9, AR,
ARAP1, ARC, AREG, ARG1, ARHGAP24, ARHGAP26, ARHGAP28, ARHGAP31, ARHGEF1, ARHGEF10L, ARHGEF12, ARHGEF18, ARHGEF2, ARHGEF3, ARHGEF33, ARHGEF7, ARID1A, ARID1B, ARID2, ARID3A, ARID4A, ARID4B, ARID5A, ARID5B, ARIH2,
ARL5C, ARL6IP5, ARNT, ARPP19, ARR3, ARSD, ARSH, ARTN, ASAH1, ASAP1, ASAP2, ASB15, ASB2, ASCC1, ASCC2, ASF1B, ASH1L, ASH2L, ASIC2, ASIP, ASMTL, ASNS, ASPA, ASPG, ASPM,
ASRGL1, ASS1, ASXL1, ASXL2, ATAD1, ATF1, ATF2, ATF3, ATF4, ATF5, ATF7IP, ATG2B, ATG3, ATG5, ATG7, ATIC, ATL2, ATL3, ATM, ATN1, ATP1B1, ATP2A3, ATP2C2, ATP7A, ATP8A2,
ATP8B1, ATR, ATRAID, ATRNL1, ATRX, ATXN1, AURKA, AURKB, AUTS2, AXL, AZIN2, B2M, B3GALT5, B3GAT1, B4GALNT2, B4GALT1, BAALC, BAAT, BABAM2, BACH1, BACH2, BAD, BAG1, BAG3, BAK1,
BAP1, BARD1, BASP1, BAX, BBC3, BCAR1, BCAS3, BCAT1, BCHE, BCL10, BCL11A, BCL11B, BCL2, BCL2A1, BCL2L1, BCL2L10, BCL2L11, BCL2L12, BCL2L2, BCL2L2-PABPN1, BCL3, BCL6, BCL9, BCLAF1, BCO1,
BCOR, BCORL1, BCR, BCS1L, BDNF, BECN1, BEST2, BEX1, BEX2, BHLHE41, BID, BIRC2, BIRC3, BIRC5, BIRC6, BLM, BLNK, BLVRB, BLZF1, BMAL1, BMF, BMI1, BMP1, BMP2, BMP4,
BMP6, BMPR1A, BMPR2, BMX, BNIP3, BPHL, BPIFB2, BRAF, BRCA1, BRCA2, BRD2, BRD4, BRD9, BRI3BP, BRIP1, BRS3, BSG, BSPH1, BST1, BST2, BTBD8, BTBD9, BTG1, BTG2, BTK,
BTLA, BUB1, BUB1B, C10orf53, C10orf90, C16orf96, C19orf47, C2orf76, C3, C4BPA, C5AR1, C7orf33, C9, C9orf153, CA2, CAB39L, CACNA1B, CACNA1E, CACNA1G, CACNA2D1, CACNA2D3, CACNB1, CACUL1, CADM1, CADM2,
CADM4, CALCA, CALCRL, CALD1, CALM1, CALM2, CALM3, CALR, CAMK1, CAMK1D, CAMK1G, CAMK4, CAMLG, CAMP, CAPG, CAPN1, CAPN2, CARD8, CARM1, CARTPT, CASP1, CASP10, CASP2, CASP3, CASP5,
CASP7, CASP8, CASP8AP2, CASP9, CASR, CASZ1, CAT, CAV1, CAV2, CBFA2T2, CBFA2T3, CBFB, CBL, CBLB, CBLC, CBLIF, CBLL2, CBR1, CBR3, CBS, CBX2, CBX7, CC2D2A, CCDC144A, CCDC149,
CCDC18, CCDC22, CCDC3, CCDC34, CCDC39, CCDC50, CCDC51, CCDC6, CCDC66, CCER1, CCK, CCKBR, CCL1, CCL11, CCL13, CCL17, CCL18, CCL19, CCL2, CCL22, CCL27, CCL28, CCL3, CCL3L1, CCL3L3,
CCL4, CCL5, CCN1, CCN2, CCN3, CCN4, CCNA1, CCNA2, CCNB1, CCND1, CCND2, CCND3, CCNE1, CCNE2, CCNG2, CCNT2, CCR2, CCR4, CCR5, CCR6, CCR7, CCR9, CCS, CD14, CD151,
CD163, CD177, CD19, CD1A, CD1C, CD1D, CD2, CD200, CD200R1, CD209, CD22, CD226, CD24, CD244, CD247, CD27, CD274, CD276, CD28, CD300A, CD300LF, CD302, CD33, CD34, CD36,
CD37, CD38, CD3D, CD3G, CD40, CD40LG, CD44, CD46, CD47, CD48, CD5, CD52, CD53, CD55, CD58, CD59, CD6, CD63, CD68, CD7, CD70, CD72, CD74, CD79A, CD79B,
CD80, CD81, CD82, CD86, CD8A, CD8B, CD9, CD93, CD96, CD99, CDA, CDC20, CDC25A, CDC25B, CDC25C, CDC34, CDC37, CDC37L1, CDC42, CDC50A, CDC73, CDCA3, CDCA8, CDCP1, CDH1,
CDH13, CDH2, CDK1, CDK14, CDK19, CDK2, CDK20, CDK2AP2, CDK4, CDK5, CDK5R1, CDK6, CDK7, CDK8, CDK9, CDKL1, CDKN1A, CDKN1B, CDKN1C, CDKN2A, CDKN2B, CDKN2C, CDKN2D, CDKN3, CDX1,
CDX2, CDX4, CEBPA, CEBPB, CEBPD, CEBPE, CEBPG, CEBPZ, CECR2, CEL, CEMIP, CEMP1, CENPM, CENPV, CEP152, CEP192, CEP43, CES1, CES2, CETN1, CFAP263, CFAP299, CFHR1, CFL1, CFLAR,
CFTR, CGA, CGAS, CGB3, CGB5, CGB8, CH25H, CHAF1B, CHCHD6, CHD1, CHD4, CHD5, CHD8, CHEK1, CHEK2, CHFR, CHGA, CHGB, CHI3L1, CHIC2, CHIT1, CHMP5, CHN2, CHORDC1, CHP1,
CHPT1, CHRM3, CHRNA1, CHRNA4, CHRNA7, CHST9, CIAPIN1, CIB1, CIB3, CIITA, CILK1, CIMAP2, CIP2A, CIRSR, CITED2, CKAP2, CKAP4, CKB, CKMT1A, CKMT1B, CKMT2, CKS1B, CLC, CLCA2, CLDN5,
CLEC11A, CLEC12A, CLEC4C, CLEC4D, CLEC7A, CLN8, CLOCK, CLPB, CLSTN2, CLTC, CMA1, CMC4, CMIP, CMPK1, CMTM5, CNDP2, CNKSR3, CNOT7, CNR2, CNTF, CNTFR, CNTLN, CNTN2, CNTNAP1, CNTRL,
COASY, COBL, COG1, COIL, COL11A2, COL12A1, COL15A1, COL18A1, COL22A1, COL23A1, COL26A1, COL4A2, COL4A3, COL6A5, COLEC10, COMMD3-BMI1, COMT, COP1, COPS5, CORO1A, CORT, COX8A, CP, CP20, CPNE3,
CPNE4, CPOX, CPQ, CPT1A, CR1, CR2, CRABP1, CRACR2A, CRADD, CREB1, CREB3L1, CREB5, CREBBP, CREBRF, CRIP1, CRISPLD2, CRK, CRKL, CRLF2, CRMP1, CRP, CRTC1, CRTC2, CRYL1, CRYZ,
CSAG2, CSAG3, CSE1L, CSF1, CSF1R, CSF2, CSF2RA, CSF2RB, CSF3, CSF3R, CSGALNACT1, CSHL1, CSMD1, CSMD2, CSN2, CSNK1A1, CSNK2A1, CSNK2A2, CSNK2A3, CSPG4, CSRP2, CST3, CTAG1A, CTAG1B, CTBP2,
CTC1, CTCF, CTCFL, CTDSP1, CTDSPL, CTF1, CTLA4, CTNNA1, CTNNA2, CTNNB1, CTNND1, CTRC, CTSB, CTSG, CTSH, CTSK, CTSL, CTSZ, CUEDC2, CUL2, CUX1, CX3CR1, CXADR, CXCL1, CXCL10,
CXCL12, CXCL13, CXCL17, CXCL2, CXCL5, CXCL8, CXCL9, CXCR1, CXCR2, CXCR4, CXCR6, CXorf66, CXXC5, CYBA, CYBB, CYLD, CYP19A1, CYP1A1, CYP1A2, CYP1B1, CYP24A1, CYP2B6, CYP2C19, CYP2D6, CYP2E1,
CYP3A4, CYP3A5, CYP4F12, CYP7A1, DAB1, DACH1, DACT1, DAG1, DAP, DAPK1, DAPK2, DAXX, DBH, DCAF6, DCAF7, DCC, DCDC2, DCK, DCLK1, DCLRE1C, DCPS, DCTN4, DCTN6, DDA1, DDAH1,
DDIT3, DDIT4, DDR1, DDT, DDX10, DDX18, DDX4, DDX41, DDX43, DDX53, DECR1, DEFA1, DEFA1B, DEFB1, DEFB127, DEK, DENND6A, DENR, DEPTOR, DERL1, DES, DESI1, DEXI, DFFB, DGKA,
DGKB, DGKZ, DGUOK, DHDDS, DHDH, DHFR, DHODH, DHX15, DHX32, DIABLO, DIAPH3, DICER1, DIMT1, DIXDC1, DKC1, DKK1, DLAT, DLC1, DLD, DLEC1, DLGAP2, DLK1, DLL1, DLL4, DLST,
DLX3, DLX4, DMBT1, DMGDH, DMP1, DNA2, DNAH17, DNAJC1, DNAJC2, DNAJC21, DNASE1, DNER, DNM1L, DNM2, DNMT1, DNMT3A, DNMT3B, DNMT3L, DNTT, DOCK1, DOCK10, DOCK11, DOCK2, DOCK3, DOCK4,
DOCK5, DOCK6, DOK1, DOK2, DOK5, DOK6, DOK7, DOT1L, DPH1, DPP10, DPP4, DPP6, DPP8, DPP9, DPY30, DPYD, DR1, DRAM1, DRD2, DROSHA, DTX2, DUSP1, DUSP16, DUSP2, DUSP5,
DUSP7, DUX4, DVL1, DVL2, DYM, DYNLL1, DYNLRB2, DYRK1A, E2F1, E2F3, E2F4, E2F7, EAF1, EAF2, EBF1, EBF3, EBI3, EBP, ECD, EDIL3, EDNRA, EDNRB, EEF1A1, EEF1E1, EFL1,
EFNA2, EFNA5, EFNB1, EFNB2, EFS, EGF, EGFL7, EGFR, EGLN1, EGLN2, EGLN3, EGR1, EGR2, EGR3, EHD3, EHMT1, EHMT2, EIF1, EIF2AK2, EIF2AK4, EIF2S1, EIF2S2, EIF2S3, EIF3A, EIF3D,
EIF4A1, EIF4A2, EIF4B, EIF4E, EIF4EBP1, EIF4G1, EIF5A, EIF6, ELANE, ELAVL1, ELAVL2, ELF1, ELF2, ELF3, ELF4, ELF5, ELK1, ELL, ELMO1, ELN, ELOC, ELOF1, ELOVL6, EMB, EMC3,
EMD, EML6, ENAH, ENDOG, ENG, ENO2, ENOSF1, ENPP3, EOMES, EP300, EP400, EPAS1, EPB41, EPC1, EPC2, EPCAM, EPHA1, EPHA10, EPHA3, EPHA4, EPHA6, EPHB2, EPHB4, EPHX1, EPO,
EPOR, EPS15, EPS8, ERBB2, ERBB3, ERBB4, ERC1, ERCC1, ERCC2, ERCC4, ERCC5, ERF, ERG, ERMP1, ERN1, ERVW-1, ESAM, ESCO2, ESM1, ESPL1, ESR1, ESR2, ESRRB, ETNK1, ETS1,
ETS2, ETV4, ETV5, ETV6, ETV7, EVI5, EVPL, EWSR1, EXOSC3, EXOSC5, EXT1, EXTL3, EYA2, EZH1, EZH2, F11R, F12, F2, F2R, F2RL1, F2RL3, F3, F8, F9, FABP4,
FADD, FAM107B, FAM149A, FAM168A, FAM3D, FANCA, FANCB, FANCC, FANCD2, FANCE, FANCF, FANCG, FANCI, FANCL, FANCM, FARS2, FAS, FASLG, FASN, FAT1, FBH1, FBLIM1, FBN2, FBXL2, FBXO21,
FBXO7, FBXO8, FBXO9, FBXW11, FBXW4, FBXW7, FCER1A, FCER2, FCGR1A, FCGR2A, FCGR2B, FCGR2C, FCGR3A, FCGR3B, FCGRT, FCHSD2, FDXR, FER, FES, FETUB, FEZ1, FFAR2, FGF1, FGF12, FGF13,
FGF19, FGF2, FGF3, FGF4, FGFR1, FGFR2, FGFR3, FGFR4, FGR, FH, FHIT, FHL2, FIP1L1, FIS1, FKBP4, FLG, FLI1, FLII, FLNA, FLNC, FLT1, FLT3, FLT3LG, FLT4, FLVCR1,
FLYWCH1, FMN2, FMNL1, FMNL2, FMOD, FN1, FNBP1, FOLH1, FOLR1, FOLR2, FOS, FOSB, FOSL2, FOXC1, FOXE3, FOXI1, FOXM1, FOXN1, FOXN3, FOXO1, FOXO3, FOXO4, FOXP1, FOXP3, FPGS,
FPR1, FRAT2, FRK, FRMD4A, FRMD8, FRYL, FRZB, FSCN1, FSD1, FSD1L, FSD2, FST, FSTL5, FTH1, FTL, FTO, FUBP1, FUS, FUT1, FUT3, FUT4, FUT6, FUT7, FXN, FXR1,
FXYD5, FXYD6, FYN, FZD1, FZD3, FZD4, FZD5, FZD6, FZD9, FZR1, G6PC3, G6PD, GAB1, GAB2, GABARAP, GABPA, GADD45A, GADD45GIP1, GADL1, GAL, GALNT14, GALNT2, GAPDH, GAS2L1, GAS6,
GAS7, GAST, GATA1, GATA2, GATA3, GATA4, GATA5, GATA6, GATD3, GBE1, GBX1, GBX2, GC, GCA, GCFC2, GCLC, GCLM, GDE1, GDF15, GDNF, GDPD5, GEM, GFI1, GFI1B, GFM1,
GGCT, GGH, GGT1, GGTLC3, GH1, GHRH, GHRHR, GIN1, GINS2, GIPC1, GJA1, GJB7, GLB1, GLB1L2, GLCCI1, GLI1, GLI2, GLI3, GLIPR1, GLIS1, GLIS2, GLS, GLUL, GMPR2, GNA12,
GNA15, GNB1, GNB2, GNG11, GNL3, GNLY, GNMT, GOLGA6A, GOLT1B, GOPC, GORASP1, GP1BA, GP2, GPAT3, GPER1, GPHN, GPI, GPLD1, GPR132, GPR137, GPR151, GPR161, GPR180, GPR183, GPR26,
GPR39, GPR42, GPR68, GPR84, GPRC5A, GPRC5C, GPRC5D, GPRC6A, GPT, GPX3, GRAMD4, GRAP2, GRB10, GRB2, GRIA3, GRIA4, GRID1, GRIK5, GRIN2B, GRK5, GRK6, GRM3, GRN, GSK3A, GSK3B,
GSKIP, GSN, GSPT1, GSTA1, GSTK1, GSTM1, GSTM2, GSTO1, GSTP1, GSTT1, GTF2H1, GTF2H4, GTF2I, GUSB, GYPA, GYPB, GYPE, GZMA, GZMB, GZMM, H1-0, H1-1, H1-2, H2AC4, H2AX,
H2AZ1, H2BC12L, H4C1, H4C11, H4C12, H4C13, H4C14, H4C15, H4C16, H4C2, H4C3, H4C4, H4C5, H4C6, H4C8, H4C9, HACE1, HAVCR2, HAX1, HBA1, HBA2, HBD, HBG1, HBG2, HBZ,
HCAR3, HCFC1, HCK, HCLS1, HCST, HDAC1, HDAC10, HDAC2, HDAC3, HDAC4, HDAC6, HDAC7, HDAC8, HDAC9, HDC, HDGFL2, HECTD3, HECTD4, HECW1, HEMGN, HERC5, HERPUD1, HES1, HEXIM1, HEY1,
HFE, HGF, HHEX, HIC1, HIF1A, HIP1, HIPK2, HIPK3, HIVEP3, HK1, HK2, HLA-A, HLA-B, HLA-C, HLA-DMA, HLA-DMB, HLA-DOA, HLA-DOB, HLA-DPB1, HLA-DQB1, HLA-DRB1, HLA-DRB3, HLA-DRB4, HLA-G, HLF,
HLTF, HLX, HMBS, HMGA1, HMGA2, HMGB1, HMGB2, HMGB3, HMGCR, HMMR, HMOX1, HNF1A, HNF4A, HNRNPA1, HNRNPDL, HNRNPH1, HNRNPK, HOMER2, HOMER3, HOXA1, HOXA10, HOXA11, HOXA13, HOXA2, HOXA3,
HOXA4, HOXA5, HOXA6, HOXA7, HOXA9, HOXB1, HOXB13, HOXB2, HOXB3, HOXB4, HOXB5, HOXB6, HOXB7, HOXB8, HOXB9, HOXC10, HOXC11, HOXC13, HOXC4, HOXC5, HOXC6, HOXD10, HOXD11, HOXD13, HOXD3,
HP, HPGDS, HPR, HPRT1, HPS1, HPSE, HPSE2, HRAS, HRK, HS3ST2, HS3ST3B1, HS3ST4, HSD11B2, HSF1, HSP90AA1, HSP90AB1, HSPA4, HSPA4L, HSPA5, HSPA9, HSPB1, HSPB2, HSPB3, HSPB8, HTN1,
HTN3, HTR1B, HTT, IAPP, IARS2, IBTK, ICAM1, ICE1, ICMT, ICOS, ICOSLG, ID1, ID2, ID4, IDH1, IDH2, IDO1, IDUA, IER3, IER5, IFI27, IFI30, IFIT3, IFITM3, IFNA1,
IFNA13, IFNA2, IFNAR1, IFNB1, IFNG, IFT172, IGF1, IGF1R, IGF2, IGF2BP1, IGF2BP2, IGF2BP3, IGFBP2, IGFBP3, IGFBP4, IGFBP7, IGH, IGK, IGL, IGSF21, IKBKB, IKBKE, IKBKG, IKZF1, IKZF2,
IKZF3, IL10, IL11, IL12B, IL13, IL15, IL15RA, IL17A, IL17B, IL17D, IL17F, IL17RB, IL18, IL18R1, IL1A, IL1B, IL1R1, IL1RAP, IL1RN, IL2, IL21, IL22, IL23A, IL23R, IL24,
IL27, IL27RA, IL2RA, IL2RB, IL2RG, IL3, IL32, IL33, IL33R, IL36RN, IL38, IL3RA, IL4, IL4R, IL5, IL6, IL6ST, IL7, IL7R, IL9, ILK, ILKAP, IMP3, INA, INKA1,
INO80C, INPP4B, INPP5D, INS, INSR, INTS1, INTS2, INTS3, INVS, IPO11, IQGAP1, IQUB, IRAG1, IRAG2, IRAK1, IRAK4, IRF1, IRF2, IRF3, IRF4, IRF7, IRF8, IRF9, IRX3, ISCA1,
ISG20, ISM1, IST1, ITGA2, ITGA2B, ITGA4, ITGA5, ITGA6, ITGAL, ITGAM, ITGAV, ITGAX, ITGB1, ITGB2, ITGB3, ITGB7, ITGBL1, ITK, ITPK1, ITPKB, ITPR1, ITPRID1, IVL, JAG1, JAK1,
JAK2, JAK3, JAM3, JARID2, JDP2, JMJD1C, JUN, JUNB, JUND, KANK1, KANSL1, KANSL3, KAT2A, KAT2B, KAT5, KAT6A, KAT6B, KAT7, KAT8, KATNB1, KCNAB1, KCNB2, KCNH1, KCNH2, KCNH3,
KCNH4, KCNH8, KCNIP3, KCNJ15, KCNJ5, KCNN1, KCNQ1, KDM1A, KDM2B, KDM3B, KDM4A, KDM4C, KDM5A, KDM5B, KDM6A, KDM6B, KDM7A, KDR, KEAP1, KHDRBS1, KHNYN, KHSRP, KIAA0513, KIAA0930, KIAA1549L,
KIAA1958, KIF11, KIF2A, KIR2DL1, KIR2DL3, KIR2DL5B, KIR2DS1, KIR2DS2, KIR2DS4, KIR2DS5, KIR3DL1, KIR3DL2, KIR3DS1, KISS1, KIT, KITLG, KLF1, KLF10, KLF2, KLF4, KLF5, KLF6, KLF9, KLHL1, KLHL9,
KLK3, KLRB1, KLRC1, KLRC4-KLRK1, KLRD1, KLRF1, KLRK1, KMT2A, KMT2B, KMT2C, KMT2D, KMT2E, KMT5B, KNL1, KPNA1, KRAS, KRT19, KRT20, KRT31, KRT7, KRT83, KSR1, KSR2, KYAT3, L3MBTL1,
L3MBTL2, LAD1, LAG3, LAIR1, LAMA4, LAMB3, LAMP1, LAMP2, LAMP5, LAMTOR1, LAMTOR2, LAP3, LARP4B, LARP6, LARS1, LAT, LAT2, LATS2, LBH, LBR, LBX1, LCK, LCN2, LCP2, LDB1,
LDB3, LDHA, LDLR, LDLRAD3, LDLRAD4, LDOC1, LEF1, LEO1, LEP, LEPR, LETMD1, LEUTX, LGALS1, LGALS12, LGALS3, LGALS9, LGR6, LHFPL3, LHX4, LIF, LIFR, LIG3, LIG4, LILRA6, LILRB1,
LILRB2, LILRB4, LIMS1, LIN28A, LIN28B, LINGO1, LINGO2, LIPE, LITAF, LLGL1, LMLN, LMNA, LMO1, LMO2, LMX1B, LNX1, LOC102723407, LOC102723996, LOC102724023, LOC102724334, LOC102724428, LOC102724560, LOC102724594, LOC102724971, LOC105371045

Gene set: Leukemia
A cancer that affects the blood or bone marrow characterized by an abnormal proliferation of blood cells.. A progressive, malignant disease of the blood-forming organs, characterized by distorted proliferation and development of leukocytes and their precursors in the blood and bone marrow. Leukemias were originally termed acute or chronic based on life expectancy but now are classified according to cellular maturity. Acute leukemias consist of predominately immature cells; chronic leukemias are composed of more mature cells. (From The Merck Manual, 2006)|A malignant (clonal) hematologic disorder, involving hematopoietic stem cells and characterized by the presence of primitive or atypical myeloid or lymphoid cells in the bone marrow and the blood. Leukemias are classified as acute or chronic based on the degree of cellular differentiation and the predominant cell type present. Leukemia is usually associated with anemia, fever, hemorrhagic episodes, and splenomegaly. Common leukemias include acute myeloid leukemia, chronic myelogenous leukemia, acute lymphoblastic or precursor lymphoblastic leukemia, and chronic lymphocytic leukemia. Treatment is vital to patient survival; untreated, the natural course of acute leukemias is normally measured in weeks or months, while that of chronic leukemias is more often measured in months or years. (Experimental Factor Ontology, EFO_0000565)
Link: https://www.disgenet.org/browser/0/1/0/C0023418
